GO term: dGTP biosynthetic process
Species: Dictyostelium discoideum
Database: Gene Ontology annotations
Description: The chemical reactions and pathways resulting in the formation of dGTP, guanosine triphosphate.
Identifier: GO:0046071
Synonyms: dGTP anabolism; dGTP biosynthesis; dGTP formation; dGTP synthesis
Parent terms: is a purine deoxyribonucleotide biosynthetic process; is a deoxyribonucleoside triphosphate biosynthetic process; is a purine deoxyribonucleoside triphosphate biosynthetic process; is a dGTP metabolic process
Aspect: biological process
Evidence codes: IDA direct assay

Genes annotated directly (2):
- ndkC-2 (NDP kinase): involved in, IDA PMID:2161830
- ndkC-1 (NDP kinase): involved in, IDA PMID:2161830
